Gene set: Sensorimotor neuropathy
Species: Homo sapiens
Database: Enrichr library DisGeNET
Set type: genes associated with a disease
Resource: https://www.disgenet.org

Genes (37):
CLCF1, MPZ, AFG3L2, AFP, PPP2R2B, DHH, SPTLC1, AMACR, HGF, ABHD12, TFG, GALC, KIF1A, APTX, TYMP, PDYN, PHYH, SLC52A2, DNM2, SOD1, MPV17, NEFL, SPTLC2, AIFM1, DARS2,
IGFALS, POLG, GDAP1, RPIA, SLC12A6, SACS, IARS2, PEX7, RRM2B, OPA1, SCYL1, COL6A1
